DNA ligation involved in DNA recombination (GO:0051102)
Homo sapiens, miEAA, GO Annotations indirect mature

microRNAs (3):
- hsa-miR-26b-5p
- hsa-miR-16-5p
- hsa-miR-132-3p
